Organism: Homo sapiens
Source: Harmonizome dataset Phosphosite Textmining Biological Term Annotations
Set type: biological term
Association: protein-biological term associations by occurrence of biological term in abstracts of publications describing phosphosite on protein
Measurement: association by text-mining

Genes (274):
NEDD1, MAPT, RAN, APP, RACGAP1, TUBG1, GRIN2A, STAT5A, PTK2, PXN, RPS6KB1, TP53, TEX14, TACC1, VHL, ESPL1, DYNC1I1, TUBB2B, PRKD1, NDE1, TACC3, ARHGEF2, PAK1, APC, H3-3B,
AURKA, PINK1, CNP, DCX, MACF1, TRPV1, DYNC1I2, EGFR, KCNAB2, CDK1, LIFR, KIF22, HTT, CASP9, SGO1, LATS1, MAPK8, PTPN2, CACNA1C, FHIT, MARK3, HAUS8, ANXA2, CTNNB1, LDLRAP1,
LIMK1, DIAPH3, CDCA8, CDK2, GPHN, TAGLN, OCLN, TUBA1C, NEK9, MAP2, MAPRE2, KIF11, MAPK14, TPPP, TPT1, RAF1, MAPKAPK2, CDC25B, TRPV4, HDAC5, MAP1LC3B, INCENP, EPB41, CRYAB, BNIP3,
SMAD3, DSN1, PPP1R12A, DYNC1LI1, GAPDH, HCLS1, SYN2, CLIP1, MAP1LC3A, MAP9, CLASP2, SMC1A, DIAPH1, BORA, ERBB2, TH, MCL1, DYNLL1, TRIP10, LIMK2, XPO1, RALA, INSR, RASSF1, SGK1,
NDEL1, STK3, PRC1, SNCA, PTK2B, GSK3A, CKAP4, EIF2S1, DNM1L, DISC1, NEFM, APOE, ADD1, MAPK3, ITPKA, CKAP2, PTPRE, DPYSL3, BCL2, IL6ST, H3C1, SPIN1, SQSTM1, SNX18, EIF2B5,
ANXA7, PLIN1, STK24, BCL2L11, H2AX, NEUROG2, YBX1, PRKAA1, PPP1CA, REM1, HDAC6, GATA1, STK4, BRSK1, AURKC, FAS, YAP1, BRSK2, DNM2, CREB1, ATF2, BUB1B, GAB1, CCNB1, DNM1,
PBK, DCTN6, RASGRF2, PLK2, CHEK2, PIN1, MID1, STMN3, MAP2K3, KCNK18, RGS19, PCNT, TPGS1, PDLIM4, KLC2, DBN1, NDC80, MET, NF2, PI4KB, NOS3, NPM1, TIAM2, CNTROB, CDK5R1,
GTSE1, AAK1, OPTN, PDCD10, MAPRE3, HDAC4, AXIN1, CRMP1, KIF23, CAV1, MYC, STMN2, STK38, CDKN1B, KDR, SPAG5, CPAP, CHEK1, TBCB, VIM, TUBB, MAP2K6, TRIM32, RTN4, RHOA,
MAP1B, CAMK2A, BAD, DYNLT1, PPP2CA, SYN1, BIRC5, ARFGEF1, CFL1, IRF3, TUBB4B, WASL, SRC, KRT8, KRT18, NUSAP1, FMR1, ADD2, STIM1, SSH1, STMN1, NINL, GYS1, SYN3, GPSM2,
ATG5, HDAC7, DCP1A, SLK, KIF2C, STK11, GSK3B, STAT3, H3-3A, RAB3IP, RAB11FIP5, KIF17, BCL2L1, MARK1, DVL2, MAP4, RPS6, MAPK1, TUBB3, DPYSL2, MARK2, CCNE1, DCTN1, LATS2, NTRK2,
LRRK2, PSRC1, AKT1, MAPK9, SMAD2, TUBGCP6, ZWINT, KLC1, AURKB, NEK3, CENPE, PDCD6IP, SUGT1, TAOK2, CENPA, DIAPH2, PANX2, CENPT, MTOR, KNL1, EIF4EBP1, CEP55, SIRT2, TUBB4A

Gene list: microtubules
